# neurodevelopmental disorder with motor and language delay, ocular defects, and brain abnormalities

Organism: Danio rerio
Source: Alliance of Genome Resources disease annotations
Evidence codes: IEA electronic annotation

An autosomal recessive intellectual developmental disorder that is characterized by the onset of features in infancy or early childhood and that has material basis in homozygous or compound heterozygous mutation in the INTS11 gene on chromosome 1p36.

Associated genes (1):
- ints11 (integrator complex subunit 11): implicated via orthology, IEA based on INTS11 (Hsa), IntS11 (Dme)

Identifier: DOID:0081387
Synonyms: NEDMLOB
Parent terms: is a autosomal recessive intellectual developmental disorder
